Phentolamine mesylate
Homo sapiens, DSigDB

Evidence: text mining of abstracts

Genes named with it (5):
- ABAT (4-aminobutyrate aminotransferase): PMID 20553996, 19922753, 20100992, 24846417, 20519555, 20558253
- ACOX2 (acyl-CoA oxidase 2): PMID 22452333, 23600391, 23139604, 24634596, 23435915, 24468189
- ATP8A2 (ATPase phospholipid transporting 8A2): PMID 24418022, 23342008, 24940669, 22340160, 20840472, 20361315
- DDR2 (discoidin domain receptor tyrosine kinase 2): PMID 24096836, 21185543, 24058575, 22429727, 20484012, 23343170
- INS (insulin): PMID 20693165, 20086198, 22909790, 21820138, 20484012
